neural fold elevation formation
Gallus gallus, Gene Ontology annotations

The process in which the lateral borders of the neural plate begin to migrate upwards to form the neural folds, caused by the proliferation of the underlying mesoderm.

Identifier: GO:0021502
Parent terms: is a anatomical structure formation involved in morphogenesis; part of neural fold formation
Aspect: biological process
Evidence codes: IEA electronic annotation

Genes annotated directly (2):
- BMP5 (bone morphogenetic protein 5): involved in, IEA
- BMP7 (bone morphogenetic protein 7): involved in, IEA
